SMN complex
Macaca mulatta, Gene Ontology annotations

A protein complex that contains the survival motor neuron (SMN) protein and at least eight additional integral components, including the Gemin2-8 and Unrip proteins; the complex is found in the cytoplasm and in nuclear Gems, and is involved in spliceosomal snRNP assembly in the cytoplasm and in pre-mRNA splicing in the nucleus.

Identifier: GO:0032797
Synonyms: SMN core complex; survival motor neuron complex
Parent terms: is a Sm-like protein family complex; part of SMN-Sm protein complex
Aspect: cellular component
Evidence codes: IBA biological aspect of ancestor; IEA electronic annotation

Genes annotated directly (3):
- FMR1 (Fragile X messenger ribonucleoprotein 1): colocalizes with, IEA
- LOC708538 (survival motor neuron protein pseudogene): part of, IBA
- SMN1 (survival of motor neuron 1, telomeric): part of, IBA

Genes annotated directly: part of, IBA; IEA (7):
GEMIN2, GEMIN6, STRAP, GEMIN8, DDX20, GEMIN4, GEMIN5
